Relations of Homo sapiens PCGF2 in curated interaction databases, through Pathway Commons

PCGF2 interacts with ABHD6 (IntAct/BioGRID) [PMID 21988832]; AKT1 (BioGRID) [PMID 33664452, 34941261]; BCOR (BioGRID) [PMID 24981860, 26687479]; BCORL1 (IntAct/BioGRID) [PMID 24981860, 28514442, 33961781]; BMI1 (IntAct/DIP/BioGRID) [PMID 20543829, 20601937, 24981860, 28514442, 33961781]; BRD4 (BioGRID) [PMID 30554943]; CBX2 (IntAct/BioGRID) [PMID 19636380, 20601937, 22325352, 24981860, 27705803, 28514442 and 2 more]; CBX3 (BioGRID) [PMID 24981860]; CBX4 (IntAct/BioGRID) [PMID 19636380, 20601937, 21282530, 22325352, 24981860, 27705803 and 2 more]; CBX6 (IntAct/BioGRID) [PMID 21282530, 24981860, 27705803, 28514442, 33961781]; CBX7 (IntAct/DIP/BioGRID) [PMID 19636380, 20543829, 20601937, 21282530, 27705803, 28514442 and 2 more]; CBX8 (IntAct/DIP/BioGRID) [PMID 17936708, 19636380, 20543829, 20601937, 21282530, 22325352 and 5 more]; CCND2 (IntAct/BioGRID) [PMID 16182291]; CD247 (IntAct/BioGRID) [PMID 21988832]; CPVL (IntAct/BioGRID) [PMID 27705803]; CSNK2A1 (DIP/BioGRID) [PMID 20543829, 24981860]; CSNK2A2 (BioGRID) [PMID 24981860]; CSNK2B (DIP/BioGRID) [PMID 20543829, 24981860]; CTNNAL1 (IntAct/BioGRID) [PMID 21988832]; DCAF7 (DIP/BioGRID) [PMID 20543829, 24981860]; E2F6 (IntAct/BioGRID) [PMID 11171983, 24981860]; EED (BioGRID) [PMID 24457600]; EGF (BioGRID) [PMID 19727227]; ELAVL1 (BioGRID) [PMID 19322201]; EMD (BioGRID) [PMID 19727227].
PCGF2 interacts with ENDOG (IntAct/BioGRID) [PMID 28514442, 33961781]; FBLN5 (BioGRID) [PMID 33961781]; FBRS (BioGRID) [PMID 24981860]; FLOT1 (BioGRID) [PMID 33961781]; GJB5 (IntAct/BioGRID) [PMID 21988832]; GNG10 (BioGRID) [PMID 33961781]; GOPC (IntAct/BioGRID) [PMID 28514442, 33961781]; H2BC21 (BioGRID) [PMID 35271311]; HIF1A (IntAct/BioGRID) [PMID 21602890]; HNF4A (BIND) [PMID 14988562]; HOXC9 (IntAct/BioGRID) [PMID 20211142]; HSF1 (BioGRID) [PMID 18211895]; HSF2 (BioGRID) [PMID 18211895]; HSPA1A (DIP) [PMID 20543829]; HSPA1B (DIP) [PMID 20543829]; HSPA5 (DIP) [PMID 20543829]; IGF2BP1 (DIP) [PMID 20543829]; KCTD17 (BioGRID) [PMID 33961781]; KDM2B (BioGRID) [PMID 24981860]; KLHL25 (IntAct/BioGRID) [PMID 28514442, 33961781]; L3MBTL2 (BioGRID) [PMID 24981860]; LANCL2 (IntAct/BioGRID) [PMID 28514442]; LMNA (BioGRID) [PMID 16248985]; LMNB1 (BioGRID) [PMID 19727227]; LTV1 (IntAct/BioGRID) [PMID 28514442, 33961781].
PCGF2 interacts with MGA (BioGRID) [PMID 24981860]; MOV10 (IntAct/DIP) [PMID 20543829]; MSLN (BioGRID) [PMID 33961781]; NANOG (BioGRID) [PMID 26687479]; NFS1 (IntAct/BioGRID) [PMID 28514442]; OGT (BioGRID) [PMID 32994395]; PCBP1 (BioGRID) [PMID 19727227]; PCGF1 (BioGRID) [PMID 24981860]; PCGF3 (BioGRID) [PMID 24981860]; PCGF5 (BioGRID) [PMID 24981860]; PCGF6 (DIP/BioGRID) [PMID 20543829, 24981860]; PDP1 (IntAct/BioGRID) [PMID 28514442, 33961781]; PELI2 (IntAct/BioGRID) [PMID 32296183]; PHC1 (IntAct/DIP/BioGRID) [PMID 19636380, 20601937, 22325352, 23523425, 24981860, 27705803 and 4 more]; PHC2 (IntAct/DIP/BioGRID) [PMID 19636380, 20543829, 20601937, 22325352, 24981860, 25416956 and 4 more]; PHC3 (IntAct/BioGRID) [PMID 19636380, 20601937, 22325352, 24981860, 27705803, 28514442 and 1 more]; PKHD1L1 (DIP) [PMID 20543829]; RANGAP1 (BioGRID) [PMID 18706886]; RBCK1 (IntAct/BioGRID) [PMID 22493164]; RING1 (IntAct/DIP/BioGRID) [PMID 17936708, 19636380, 20543829, 20601937, 21516116, 22325352 and 6 more]; RNF2 (IntAct/DIP/BioGRID) [PMID 17936708, 19636380, 20543829, 20601937, 22325352, 22493164 and 10 more]; RYBP (IntAct/BioGRID) [PMID 22325352, 24981860, 26186194, 27705803, 28514442, 33961781]; SCMH1 (IntAct/BioGRID) [PMID 22325352, 24981860, 28514442, 33961781]; SCML1 (IntAct/BioGRID) [PMID 22325352, 28514442]; SKP1 (BioGRID) [PMID 24981860].
PCGF2 interacts with SPDEF (IntAct/BioGRID) [PMID 20211142]; STX2 (IntAct/BioGRID) [PMID 32296183]; SUMO3 (IntAct) [PMID 35914814]; TBP (IntAct) [PMID 20601937]; TMPO (BioGRID) [PMID 19727227]; TPM2 (IntAct/BioGRID) [PMID 28514442]; TRAF2 (IntAct/BioGRID) [PMID 32296183]; TUBA1C (IntAct/BioGRID) [PMID 27705803]; UBC (IntAct) [PMID 20601937]; UBE2D3 (BioGRID) [PMID 26151332]; UBE2E2 (IntAct/BioGRID) [PMID 19690564]; UBE2I (BioGRID) [PMID 18211895, 19727227, 27030546]; UBE2Q2 (IntAct/BioGRID) [PMID 19690564]; UBE2T (IntAct/BioGRID) [PMID 19690564]; UBE2U (IntAct/BioGRID) [PMID 19690564]; USP11 (IntAct/BioGRID) [PMID 20601937]; USP7 (IntAct/BioGRID) [PMID 20601937]; VHL (IntAct/BioGRID) [PMID 21602890]; YAF2 (IntAct/BioGRID) [PMID 20601937, 22325352, 24981860, 27705803, 28514442, 33961781]; YY1 (BioGRID) [PMID 16624538]; ZRANB1 (BioGRID) [PMID 35944360].
PCGF2 is in a complex with CBX2 (IntAct) [PMID 14681455, 22325352, 28087428, 34009336, 34680880]; CBX4 (IntAct) [PMID 14681455, 22325352, 26711500, 28087428, 34009336, 34680880]; CBX6 (IntAct) [PMID 14681455, 22325352, 26711500, 28087428, 29089522, 33202645 and 2 more]; CBX7 (IntAct) [PMID 14681455, 20696397, 28087428, 33202645, 34009336, 34659360 and 1 more]; CBX8 (IntAct) [PMID 14681455, 28087428, 33202645, 34009336, 34592789, 34680880]; PHC1 (IntAct) [PMID 14681455, 20696397, 22325352, 26711500, 28087428, 29089522 and 5 more]; PHC2 (IntAct) [PMID 14681455, 20696397, 22325352, 26711500, 28087428, 29089522 and 5 more]; PHC3 (IntAct) [PMID 14681455, 20696397, 22325352, 26711500, 28087428, 33202645 and 4 more]; RING1 (IntAct) [PMID 14681455, 22325352, 26711500, 28087428, 29089522, 33202645 and 4 more]; RNF2 (IntAct) [PMID 14681455, 20696397, 22325352, 26711500, 28087428, 29089522 and 5 more]; RYBP (IntAct) [PMID 14681455, 22325352, 33202645]; YAF2 (IntAct) [PMID 14681455, 22325352, 33202645].